# HEC1A ENDOMETRIUM

Organism: Homo sapiens
Source: Enrichr library Cancer Cell Line Encyclopedia
Set type: genes highly expressed in a cancer cell line relative to other lines
Resource: https://portals.broadinstitute.org/ccle/home

Genes (59):
TINAG, LINC01465, SOX17, CCDC198, CFLAR-AS1, VSTM1, NOSIP, CLDN16, ANKS6, PSORS1C3, KRT25, TIMD4, GSTCD, PAX8, PAQR5, POU5F1P3, TGM3, KCNJ16, BTC, TOGARAM2, FIGN, SPMIP5, AJAP1, WNT7A, LOC100132735,
DNAH5, SFTA2, OR7D2, UTS2, SEC14L1, FAM149A, LINC03040, EDAR, LINC00472, LINC00113, VARS2, LOC100506271, CDH16, HOGA1, MACROD2, MYOM3, MAG, LOC283403, FGB, TM4SF4, BTBD16, EFCAB13, SACK1B, ILDR1, SSH2,
ANKRD2, GUCA1C, SSUH2, HGD, FGF18, MIA2, NUDT9, SIM1, DPP4
